# TBX1 (T-box transcription factor 1)

Organism: Homo sapiens
Source: ChEA3 tissue library, fibroblast
Content: genes co-expressed with the factor in samples of this tissue

Co-expressed genes (300):
HOXC8 HOXC6 TAFA5 HOXC4 IRX1 TENM2 BMPER NFIX SP9 EN1 RP11-834C11.12 HOXB8 NRN1 COMP SSC5D HOXC5 ABCA2 WIPF1 CTDNEP1 GALNT15 TMEM119 WIZ PPDPF HTRA1 SIRPA
NATD1 RP11-805F19.4 RXRA MXRA5 ADCY7 HOXC10 MLLT1 SLIT3 MAMLD1 ZNF358 ISLR TNFSF12 HSPB6 CTDSP1 CYTH3 TWIST2 C11orf87 BTBD2 CIZ1 MYO1D IRX5 CTSZ SKI SELENON ZNF503
PLPP3 COL6A1 ADRA2A CERCAM IRX2 PLBD2 VASN EMP1 ZNF865 GRINA RARA PCDHGC3 CD68 TIMP2 HOXD4 ADAMTSL4 RIN3 NKX2-6 FBLN2 DLST SLC2A4RG PACS1 COL6A2 CSF1 XG
IRS2 LTBP3 PCDHGB7 MMP2 IRX2-DT GDPD5 NDST1 NUCB1 CYB5R3 GLIS2 ITGB2 WDTC1 FYN ADGRA2 OPLAH TNRC18 GREM2 LRRN4CL ERF RAB11FIP3 ADAMTSL1 MTSS2 RIPOR1 FLG ZBTB47
RAB3IL1 IL20RB PLEKHM2 MGAT4B METRNL RCAN2 CD81 IQSEC1 TTC7A GPR153 TESK1 JDP2 TMEM250 GAA RP5-877J2.1 ST6GALNAC6 AP2A2 CTD-3074O7.11 USF2 VDR NTN1 CBX7 DIRAS1 PIP5K1C ENTREP3
LRP3 ERGIC1 ARHGAP23 SCAF1 KCNK15 UBXN6 RTN4RL1 KCNIP3 WDR81 SORBS3 LTBP2 SAMD4B CD99L2 MEF2D ITGA11 PAM PLCD3 EHD2 HSPB7 LYNX1 CRAT ZDHHC8 LRP10 KCNK2 SNX33
CDC42EP1 MXRA8 FBRS NDRG1 NPR2 VSTM4 PODNL1 LAMP1 PRKACA PTPRA EML3 CIC WASF2 VIM PABPC4 P2RY12 RARG KLF16 MAP3K6 TGFB1 TRAF7 ACE AC009336.19 AC138969.4 DNM1
FBLN7 CPXM2 STAT6 LAMB2 LRFN3 HDAC5 BCL9L RCN3 ATP8B2 FGFRL1 HSD3B7 CNOT12 TBC1D9B MAPK3 SHISAL1 TFE3 NUMBL CLSTN1 PIK3R2 TMEM240 SORCS2 SSBP4 RTL5 DVL1 LRRC32
MYPOP RECK RP13-77O11.8 SSX15P MGRN1 INF2 PDGFRB WNT6 LZTR1 FOXL2 ESYT2 HCN2 RAB11FIP5 NLGN2 MAP7D1 ADM TLE2 GREB1L TRAM2 DPP7 GNA11 SMPD1 SWAP70 RAPGEF1 NEK9
MAN1A1 PARP10 CCN5 ZNF777 SCAMP4 RAB35 CD248 LRP5 IL21 LMCD1 ZNF598 RALGDS HAND2 FAM20C MAZ THBS2 INHBB VEGFB PIGZ SF3A2 SRC NAGLU ZBTB7A IL1R1 GNB2
TBC1D17 PXDC1 EPHX1 JCAD BACE1 NID1 TMEM204 SYDE1 HOXD8 SLC66A2 YPEL3 BAHCC1 EMILIN2 CTDSP2 TNS2 ZNF703 SLC1A5 GLUL HDAC7 ARSA FBLN5 DPT SETD7 ACSS1 B4GALT2
AP2A1 STS RFNG ANPEP MOB3A CEP170B GAS1 PPL TOB2 CSNK1G2 PLEKHG4 PLXNB2 NSMF NCOR2 CARM1 NOP53 MRC2 AEBP1 LRFN4 HSF1 PPP1R9B SF1 SAMD1 COL5A1 PRRX2
